Gene list: PMC8165228-Data Sheet 3.XLSX-List genes-TP53 TP53
Species: Homo sapiens
Database: Enrichr library Rummagene transcription factors
Study: PMC8165228
Set type: gene sets mined from supplementary tables of open-access papers
Resource: https://rummagene.com/

Genes (69):
AFF1, AKT1, ALK, APC, ATM, ATRX, BLM, BRCA1, BRCA2, CARD11, CCNE1, CD274, CDH1, CDK4, CDK6, CDKN2A, CDKN2B, COPS3, CTNNB1, CXCR4, DLG2, DMD, EGFR, ERBB2, EZR,
FANCA, FAS, FASLG, GRM4, IGF1, KRAS, MDM2, MET, MLLT3, MMP2, MMP9, MSH2, MSH6, MT-CO2, MTOR, NF1, NF2, NFIB, NOTCH1, NRAS, NTRK1, PALB2, PDGFRB, PIK3CA, PMS2,
PTCH1, PTEN, RB1, RECQL4, RET, RHOC, RUNX1, RUNX2, SDHA, SDHB, SETD2, SMAD4, TGFB1, TNFSF11, TP63, TSC2, TUSC3, VHL, WRN
